Relations of Saccharomyces cerevisiae RNR2 in curated interaction databases, through Pathway Commons

RNR2 interacts with CCT8 (IntAct) [PMID 16429126]; DPH1 (IntAct/BioGRID) [PMID 16429126]; DPH2 (IntAct) [PMID 16429126]; NAB2 (BioGRID) [PMID 19840948]; PWP1 (IntAct) [PMID 16429126]; RAD53 (IntAct) [PMID 16429126]; RNR1 (IntAct/BioGRID) [PMID 10716984, 16537480, 16554755, 20516199, 21336276]; RNR3 (IntAct) [PMID 16554755]; RNR4 (IntAct/BioGRID) [PMID 9315670, 10535923, 10716984, 11526232, 11526233, 16429126 and 6 more]; RPL3 (IntAct) [PMID 16429126]; RPN1 (BioGRID) [PMID 18757749]; RRP12 (BioGRID) [PMID 21482668]; SMC3 (IntAct) [PMID 16429126]; SSA1 (IntAct/BioGRID) [PMID 16429126, 19536198, 26217697]; SSA2 (IntAct) [PMID 16429126, 19536198]; TYW1 (IntAct) [PMID 16429126].
RNR2 is in a complex with RNR1 (IntAct) [PMID 14681455, 16537479, 16537480]; RNR3 (IntAct) [PMID 14681455, 16537479, 16537480]; RNR4 (IntAct) [PMID 14681455, 16537479, 16537480].